Curated Gene Ontology annotations of one organism
Evidence codes: ISS sequence or structural similarity

NADH dehydrogenase (ubiquinone) activity (molecular function, GO:0008137)
- MT-ND4L (NADH-ubiquinone oxidoreductase chain 4L): enables, ISS

mitochondrial inner membrane (cellular component, GO:0005743)
- MT-CYB (Cytochrome b): located in, ISS
- MT-ND4L: located in, ISS

respiratory chain complex I (cellular component, GO:0045271)
- MT-ND4L: part of, ISS

Organism: Rhinophylla pumilio
